positive regulation of endoplasmic reticulum tubular network organization
Homo sapiens, Gene Ontology annotations

Any process that activates or increases the frequency, rate or extent of endoplasmic reticulum tubular network organization.

Identifier: GO:1903373
Synonyms: positive regulation of endoplasmic reticulum tubular network organisation; positive regulation of ER tubular network organisation; positive regulation of ER tubular network organization; up regulation of endoplasmic reticulum tubular network organisation; up regulation of endoplasmic reticulum tubular network organization; up regulation of ER tubular network organisation
Parent terms: is a positive regulation of organelle organization; is a regulation of endoplasmic reticulum tubular network organization
Regulates: positively regulates endoplasmic reticulum tubular network organization
Aspect: biological process
Evidence codes: IMP mutant phenotype

Genes annotated directly (3):
- RAB3GAP2 (RAB3 GTPase activating non-catalytic protein subunit 2): involved in, IMP (has input RAB3GAP1; has input RAB18) PMID:24891604
- LNPK (lunapark, ER junction formation factor): involved in, IMP PMID:24223779; IMP PMID:25404289
- RAB3GAP1 (RAB3 GTPase activating protein catalytic subunit 1): involved in, IMP (has input RAB3GAP2; has input RAB18) PMID:24891604
